Organism: Homo sapiens
Source: miEAA, GO Annotations indirect mature

microRNAs (5):
- hsa-miR-133a-3p
- hsa-miR-133b
- hsa-miR-26b-5p
- hsa-miR-513a-3p
- hsa-miR-92a-3p

microRNA set: dinitrosyl-iron complex binding (GO:0035731)
